HP_INTESTINAL_FISTULA
Homo sapiens, MSigDB 2026.2.Hs, Human Phenotype Ontology

Intestinal fistula. An abnormal connection between the gut and another hollow organ, such as the bladder, urethra, vagina, or other regions of the gastrointestinal tract. [https://orcid.org/0000-0002-0736-9199]

Exact source: HP:0100819

Members (43):
- MNX1 (motor neuron and pancreas homeobox 1)
- PKP1 (plakophilin 1)
- PI4KA (phosphatidylinositol 4-kinase alpha)
- SPINT2 (serine peptidase inhibitor, Kunitz type 2)
- TCOF1 (treacle ribosome biogenesis factor 1)
- B3GLCT (beta 3-glucosyltransferase)
- IL10RB (interleukin 10 receptor subunit beta)
- POLR1D (RNA polymerase I and III subunit D)
- NOD2 (nucleotide binding oligomerization domain containing 2)
- MID1 (midline 1)
- JAK3 (Janus kinase 3)
- CD3G (CD3 gamma subunit of T-cell receptor complex)
- LONP1 (lon peptidase 1, mitochondrial)
- CDK8 (cyclin dependent kinase 8)
- PAN2 (poly(A) specific ribonuclease subunit PAN2)
- DACT1 (dishevelled binding antagonist of beta catenin 1)
- MED16 (mediator complex subunit 16)
- RECQL4 (RecQ like helicase 4)
- TGFB1 (transforming growth factor beta 1)
- TCTN3 (tectonic family member 3)
- RNU12 (RNA, U12 small nuclear)
- DHRS3 (dehydrogenase/reductase 3)
- KMT2D (lysine methyltransferase 2D)
- KDM6A (lysine demethylase 6A)
- NCF4 (neutrophil cytosolic factor 4)
- IL6 (interleukin 6)
- SYK (spleen associated tyrosine kinase)
- MKKS (MKKS centrosomal shuttling protein)
- POLR1C (RNA polymerase I and III subunit C)
- KIF7 (kinesin family member 7)
- FREM1 (FRAS1 related extracellular matrix 1)
- UBR1 (ubiquitin protein ligase E3 component n-recognin 1)
- DOCK2 (dedicator of cytokinesis 2)
- SALL4 (spalt like transcription factor 4)
- CACHD1 (cache domain containing 1)
- POLR1B (RNA polymerase I subunit B)
- DDB1 (damage specific DNA binding protein 1)
- AMOTL1 (angiomotin like 1)
- PIGN (phosphatidylinositol glycan anchor biosynthesis class N)
- SALL1 (spalt like transcription factor 1)
- CCNQ (cyclin Q)
- ELF4 (E74 like ETS transcription factor 4)
- ITGAV (integrin subunit alpha V)
